GO term: macrophage migration inhibitory factor signaling pathway
Species: Mus musculus
Database: Gene Ontology annotations
Description: The series of molecular signals initiated by macrophage migration inhibitory factor binding to its receptor on the surface of a target cell, and ending with the regulation of a downstream cellular process, e.g. transcription.
Identifier: GO:0035691
Synonyms: macrophage migration inhibitory factor signalling pathway; MIF signaling pathway
Parent terms: is a cytokine-mediated signaling pathway
Aspect: biological process
Evidence codes: IDA direct assay

Genes annotated directly (1):
- Cd74 (CD74 antigen (invariant polypeptide of major histocompatibility complex, class II antigen-associated)): involved in, IDA PMID:19413900
